Curated Gene Ontology annotations of one organism
Evidence codes: IDA direct assay; IMP mutant phenotype

killing of cells of another organism (biological process, GO:0031640)
- cry6Aa (Pesticidal crystal protein Cry6Aa): involved in, IDA PMID:10924467

lactone catabolic process (biological process, GO:1901335)
- aiiA (N-acyl homoserine lactonase): involved in, IMP PMID:18852506

dioxygenase activity (molecular function, GO:0051213)
- ido (L-isoleucine-4-hydroxylase): enables, IDA PMID:22448874

ferrous iron binding (molecular function, GO:0008198)
- ido: enables, IDA PMID:19850012

toxin activity (molecular function, GO:0090729)
- cry5Ba (Pesticidal crystal protein Cry5Ba): enables, IDA in interaction with taxon 6239 PMID:27875098
- cry6Aa: enables, IDA PMID:10924467

Organism: Bacillus thuringiensis
